amino acid:sodium symporter activity
Rattus norvegicus, Gene Ontology annotations

Enables the transfer of a solute or solutes from one side of a membrane to the other according to the reaction: amino acid(out) + Na+(out) = amino acid(in) + Na+(in).

Identifier: GO:0005283
Synonyms: sodium/excitatory amino acid symporter activity; sodium:amino acid symporter activity
Parent terms: is a amino acid:monoatomic cation symporter activity; is a solute:sodium symporter activity
Child terms with annotated genes: neutral L-amino acid:sodium symporter activity (9); proline:sodium symporter activity (7); gamma-aminobutyric acid:sodium:chloride symporter activity (6); neutral, basic amino acid:sodium:chloride symporter activity (1); glutamate:sodium symporter activity (5); alanine:sodium symporter activity (6); neutral L-amino acid:sodium:chloride symporter activity (1)
Aspect: molecular function
Evidence codes: IBA biological aspect of ancestor; IDA direct assay; IEA electronic annotation; ISO sequence orthology

Genes annotated directly (8):
- Slc38a1 (solute carrier family 38, member 1): enables, IDA PMID:11692272
- Slc38a2 (solute carrier family 38, member 2): enables, IDA PMID:12054432; IEA; ISO
- Slc38a4 (solute carrier family 38, member 4): enables, IEA; ISO
- Slc6a1 (solute carrier family 6 member 1): enables, ISO
- Slc6a11 (solute carrier family 6 member 11): enables, IEA; ISO
- Slc6a13 (solute carrier family 6 member 13): enables, IEA; ISO
- Slc6a6 (solute carrier family 6 member 6): enables, ISO
- Slc6a9 (solute carrier family 6 member 9): enables, IEA; IBA

Further genes annotated to more specific terms (17):
- Slc1a1 (solute carrier family 1 member 1)
- Slc1a2 (solute carrier family 1 member 2)
- Slc1a3 (solute carrier family 1 member 3)
- Slc1a6 (solute carrier family 1 member 6)
- Slc1a7 (solute carrier family 1 member 7)
- Slc38a3 (solute carrier family 38, member 3)
- Slc38a7 (solute carrier family 38, member 7)
- Slc6a12 (solute carrier family 6 member 12)
- Slc6a14 (solute carrier family 6 member 14)
- Slc6a15 (solute carrier family 6 member 15)
- Slc6a18 (solute carrier family 6 member 18)
- Slc6a19 (solute carrier family 6 member 19)
- Slc6a20a (solute carrier family 6 member 20a)
- Slc6a20b (solute carrier family 6 member 20b)
- Slc6a5 (solute carrier family 6 member 5)
- Slc6a7 (solute carrier family 6 member 7)
- Slc6a8 (solute carrier family 6 member 8)
